PMC5078799-srep35815-s3.xls-Different IPA Pathways-STAT3 Pathway STAT3
Homo sapiens, Enrichr library Rummagene transcription factors

Study: PMC5078799
Set type: gene sets mined from supplementary tables of open-access papers
Resource: https://rummagene.com/

Genes (17):
NDUFA13, TYK2, SRC, PIM1, JAK2, RAC1, MAPK8, CDC25A, STAT3, RAF1, MAP2K2, BCL2, MAP2K1, CISH, TCEAL1, MTG1, PIAS3
